# cytoplasmic exosome (RNase complex)

Organism: Aspergillus nidulans FGSC A4
Source: Gene Ontology annotations
Aspect: cellular component
Evidence codes: IBA biological aspect of ancestor; IEA electronic annotation

A ribonuclease complex that has 3-prime to 5-prime processive hydrolytic exoribonuclease activity producing 5-prime-phosphomonoesters. Participates in a multitude of cellular RNA processing and degradation events preventing nuclear export and/or translation of aberrant RNAs. Restricted to processing linear and circular single-stranded RNAs (ssRNA) only. RNAs with complex secondary structures may have to be unwound or pre-processed by co-factors prior to entering the complex, esp if the 3-prime end is structured.

Genes annotated directly: part of, IBA; IEA (5):
ANIA_03657, ANIA_03812, ANIA_06111, ANIA_10406, ANIA_11250

Genes annotated directly: part of, IBA (4):
ANIA_02153, ANIA_04617, ANIA_06244, ANIA_07665

Identifier: GO:0000177
Synonyms: cytoplasmic exosome (ribonuclease complex); cytoplasmic exosome multienzyme ribonuclease complex; prokaryotic exosome multienzyme ribonuclease complex
Parent terms: is a exosome (RNase complex); part of cytoplasm
